Phenotype: increased RNA splicing, via spliceosome
Species: Schizosaccharomyces pombe
Database: PomBase single-locus phenotype annotations
Description: A cellular process phenotype observed in the vegetative growth phase of the life cycle in which the occurrence of RNA splicing is increased. All RNA splicing may be increased, or splicing of one or more specific RNA molecules may be selectively affected.
Identifier: FYPO:0002916
Synonyms: increased RNA splicing during vegetative growth; increased RNA splicing, via transesterification reactions with bulged adenosine as nucleophile
Parent terms: is a abnormal RNA splicing, via spliceosome
Child terms with annotated genes: increased antisense primary transcript splicing (1); increased RNA splicing at cryptic splice sites (10)

Genes whose perturbation gives this phenotype (1):
- mtl1 (exosome RNA helicase subunit Mtl1): mtl1-1 (amino_acid_mutation, Not assayed or wild type, gel electrophoresis) PMID:24210919

Further genes annotated to more specific terms (10):
bpb1, cdc2, luc7, mug174, red1, rrp6, SPOM_SPAC18G6.13, spt6, tgs1, upf1
